Organism: Homo sapiens
Source: KEA3, PIPs library
Content: binding partners predicted by PIPs

Interacting proteins (10):
- CBL (Cbl proto-oncogene)
- EFNA1 (ephrin A1)
- EFNA3 (ephrin A3)
- EFNB2 (ephrin B2)
- EFNB3 (ephrin B3)
- FLT1 (fms related receptor tyrosine kinase 1)
- STAT1 (signal transducer and activator of transcription 1)
- STAT5A (signal transducer and activator of transcription 5A)
- STAT5B (signal transducer and activator of transcription 5B)
- VEGFD (vascular endothelial growth factor D)

Kinase: ROCK2 (Rho associated coiled-coil containing protein kinase 2)
